D-bifunctional protein deficiency
Danio rerio, Alliance of Genome Resources disease annotations

A peroxisomal disease characterized by, in severe cases, infantile-onset of hypotonia, seizures, and abnormal facial features with most dying before age 2 years that has material basis in homozygous or compound heterozygous mutation in the HSD17B4 gene on chromosome 5q2.

Identifier: DOID:0090031
Synonyms: 17-BETA-HYDROXYSTEROID DEHYDROGENASE IV DEFICIENCY; DBP deficiency; PBFE DEFICIENCY; peroxisomal bifunctional enzyme deficiency
Parent terms: is a 17-beta hydroxysteroid dehydrogenase 3 deficiency; is a peroxisomal disease
Evidence codes: IEA electronic annotation

Associated genes (1):
- hsd17b4 (hydroxysteroid 17-beta dehydrogenase 4): implicated via orthology, IEA based on HSD17B4 (Hsa); IEA based on HSD17B4 (Hsa), Hsd17b4 (Mmu)
